microRNA set: forebrain generation of neurons (GO:0021872)
Species: Mus musculus
Database: miEAA, GO Annotations indirect mature

microRNAs (4):
mmu-miR-183-5p, mmu-miR-30e-5p, mmu-miR-19a-3p, mmu-let-7b-5p
